positive regulation of macrophage derived foam cell differentiation
Sus scrofa, Gene Ontology annotations

Any process that increases the rate, frequency or extent of macrophage derived foam cell differentiation. Macrophage derived foam cell differentiation is the process in which a macrophage acquires the specialized features of a foam cell. A foam cell is a type of cell containing lipids in small vacuoles and typically seen in atherosclerotic lesions, as well as other conditions.

Identifier: GO:0010744
Parent terms: is a regulation of macrophage derived foam cell differentiation; is a positive regulation of cell differentiation
Regulates: positively regulates macrophage derived foam cell differentiation
Aspect: biological process
Evidence codes: IEA electronic annotation

Genes annotated directly: involved in, IEA (12):
PRKCH IL18 TNF PLA2G3 NFKB1 ALOX15B CSF1 MSR1 AGTR1 AGT CSF2 APOB
